RNF138 (Homo sapiens): relations recorded in MSigDB transcription factor motif sets

RNF138 has its expression controlled by ETS2; FOXO4; LEF1; MAZ; MIF; SP1; STAT4; STAT6.